# lymphangiogenesis

Organism: Sus scrofa
Source: Gene Ontology annotations
Aspect: biological process
Evidence codes: IBA biological aspect of ancestor; IEA electronic annotation

Lymph vessel formation when new vessels emerge from the proliferation of pre-existing vessels.

Genes annotated directly (5):
- CCBE1 (collagen and calcium binding EGF domains 1): involved in, IBA
- FOXC2 (forkhead box C2): involved in, IEA
- PROX1 (prospero homeobox 1): involved in, IEA
- PTPN14 (protein tyrosine phosphatase non-receptor type 14): involved in, IBA; IEA
- SOX18 (SRY-box transcription factor 18): involved in, IBA; IEA

Further genes annotated to more specific terms (1):
TIE1

Identifier: GO:0001946
Synonyms: lymph vessel formation
Parent terms: is a anatomical structure morphogenesis; is a anatomical structure formation involved in morphogenesis; part of lymph vessel morphogenesis
Child terms with annotated genes: branching involved in lymph vessel morphogenesis (1)
